Disease: spermatogenic failure 85
Species: Homo sapiens
Database: Rat Genome Database disease ontology annotations
Description: A spermatogenic failure characterized by globozoospermia and reduced progressive motility that has material basis in homozygous mutation in the SPACA1 gene on chromosome 6q15.
Identifier: DOID:0070584
Synonyms: SPGF85
Parent terms: is a autosomal recessive disease; is a male infertility due to globozoospermia
Evidence codes: IAGP association of genotype and phenotype

Genes annotated directly (1):
- SPACA1 (sperm acrosome associated 1): IAGP from ClinVar; IAGP from OMIM
